# Pyruvate Carboxylase Deficiency

Organism: Rattus norvegicus
Source: SMPDB, Enrichment Map gene sets
Note: members projected from human orthologs

Genes (5):
Aars2, Agxt, Mpc1, Gpt, Pc

Identifier: SMP0000350
